# exopolyphosphatase activity

Organism: Gallus gallus
Source: Gene Ontology annotations
Aspect: molecular function
Evidence codes: IBA biological aspect of ancestor

Catalysis of the reaction: polyphosphate(n) + H2O = polyphosphate(n-1) + phosphate.

Genes annotated directly (1):
- PRUNE1 (prune exopolyphosphatase 1): enables, IBA

Identifier: GO:0004309
Parent terms: is a pyrophosphatase activity
